Organism: Homo sapiens
Source: Harmonizome dataset KEA Substrates of Kinases
Set type: kinase
Association: substrate-kinase associations from low-throughput or high-throughput phosphoproteomics data
Measurement: association by data aggregation

Genes (1):
- CDK5 (cyclin dependent kinase 5)

Gene list: GAK
cyclin G associated kinase. In all eukaryotes, the cell cycle is governed by cyclin-dependent protein kinases (CDKs), whose activities are regulated by cyclins and CDK inhibitors in a diverse array of mechanisms that involve the control of phosphorylation and dephosphorylation of Ser, Thr or Tyr residues. Cyclins are molecules that possess a consensus domain called the 'cyclin box.' In mammalian cells, 9 cyclin species have been identified, and they are referred to as cyclins A through I. Cyclin G is a direct transcriptional target of the p53 tumor suppressor gene product and thus functions downstream of p53. GAK is an association partner of cyclin G and CDK5. Two transcript variants encoding different isoforms have been found for this gene. [provided by RefSeq, Nov 2013] (NCBI Entrez Gene Database, 2580)
Link: http://www.ncbi.nlm.nih.gov/gene/2580
